# GATA3 20176728 ChIP-ChIP TSCs Mouse

Organism: Mus musculus
Source: Enrichr library ChEA 2022
Set type: target genes near binding peaks of a transcription factor in ChIP experiments
Resource: https://maayanlab.cloud/chea3/

Genes (609):
Sntg2, Cog1, Gdf15, Stk38l, Htr2a, Pde4d, Nxph2, Pgs1, Gng13, Sulf2, Slc36a3, Zbp1, Lce1m, Klc2, Aurkaip1, Dpp9, Stx6, Ahrr, Acvr2a, Hlcs, Gtpbp8, Sgcb, Prkar2b, Tacr3, Cd63,
E4f1, Gng7, Cpox, Ahctf1, Pik3cb, Mllt6, Sf3a2, Mto1, Prkaca, Nhsl1, Mapk8ip2, Krtap5-1, Rac2, Epx, Lpin2, Pdcd4, Prrg4, Ogt, Rraga, Cltc, Efna4, Gata6, Fgf2, Ranbp9, Hpcal4,
Ptbp1, Nf1, Asb15, Papss1, Kif17, Cltb, Polh, Abhd2, Clstn1, Slc4a1ap, Vdr, Zbtb39, Anln, Rps19bp1, Dusp6, Zdhhc24, Spsb4, Ppt1, Rad51c, Golph3, Rrm2, Hoxa10, Foxd2, Nipbl, Crabp1,
Psmb2, Rundc1, Pax1, Oxgr1, Rab31, Fbxo3, Ddc, Rftn1, Ahr, Pax6, Brf1, B4galnt2, Nfatc2ip, Nek8, Mrps2, Gabrg3, Pole, Ndufs3, Usp12, Plrg1, Aebp2, Aox1, Ehbp1, Asb1, Ldb1,
Chmp4b, Galr1, Baz2a, Tmcc3, Pias3, Dlx4, Ndufs5, Jmy, Fech, Hint1, Il25, Mllt3, Suclg1, Tnf, Ttyh3, Mapk1, Gabarap, Arl6ip1, B4galt5, Fem1b, Slc6a11, Rasgrp4, Csrp1, Stox2, Hoxc13,
Maea, Optn, Slc30a9, Rag1, Cxcl14, Gpr45, Camk2a, Fth1, Vtn, Otud6b, Smad5, Cdkn1c, Cacna1b, Odc1, Cma1, Rgs8, Rnf32, Dnmt3l, Rab17, Plcxd1, P4ha2, Mtnr1b, Avpi1, Asb14, Sdcbp2,
Rcsd1, Pacsin3, Rpl15, Slc25a28, Gjb5, Tnnt3, Slc25a42, Atn1, Gpam, Zbtb7a, Slc38a4, Slc5a10, Drg2, Pawr, Rab18, Hmbox1, Myo3b, Rgs5, Ina, Rpl19, Junb, Asb8, Ift54, Acsl4, Tns4,
Chst8, Srebf2, Pdxp, Ak1, Lzts2, Amph, Trim21, Slc7a1, Slc7a2, Zdhhc17, Stt3a, Sppl3, Pebp1, Csnk1g3, Rnf31, Dmtn, Angel2, Lysmd3, Mmp19, Muc20, Cd3e, Gp5, Sod1, Smarcad1, Ivns1abp, Prmt5,
Slc6a7, Mael, Aurka, Gclc, Cox6c, Btbd9, Mrps25, Ranbp10, Mical3, Ankrd17, Canx, Alpk3, Entpd6, Cmtm5, Ptpn12, Atp6v0a1, Dnajb6, Kcns2, Kcnk1, Krt7, Aloxe3, Ppil2, Uqcrb, Zfp64, Trpc5,
Pla2g7, Nnat, Kif2c, Creb3l3, Prep, Msh2, Nnmt, Nr5a1, Sparcl1, Trim71, Lamb2, Tnip1, Ahcy, Mip, Polr3b, Cldn3, Spock3, Smarca5, Dimt1, Irgm1, Ifnar2, Dll1, Mapkap1, Itga9, Endod1,
Atox1, Gltp, Hsp90b1, Ddx49, Ifnl2, Card14, Wnt7b, Hey1, Fads6, Dzip1l, Slc45a1, Becn1, Tlk2, Rad9b, Padi4, Pgc, Sv2b, Stard10, Rnpep, Nfatc1, Arsa, Zfand2a, Ccdc54, Matr3, Rac1,
Rgs2, Lsm4, Alox5, Bub3, Wdr1, Slc2a6, Adck5, Lrrc4b, Wnk2, Crym, Zfyve1, Dusp10, Ncaph2, Fmod, Crip2, Tpt1, Pla2g1b, Litaf, Tmem63b, Fstl4, Rps12, Tex2, Rap1a, Igfbp4, Spint2,
Acadl, Trpm1, Lrig3, Bzw2, Elp3, Creg2, Insl5, Rab8a, Lamc1, Akap8, Disc1, Tkt, Afg2a, Eea1, Nr4a1, Cish, Esrrb, Ncdn, Txndc12, Gapdhs, Tmem123, Slc25a25, Pik3c3, Slc7a4, Chd4,
Ktn1, Tcf20, Atp2b4, Ptprg, Nobox, Ybx1, Mycbpap, Plk3, Srpk2, Soat2, Tmem39b, Rab13, Dppa2, Tbcd, Map2k6, Coro2a, Ublcp1, Lrrc1, Tbca, Foxo6, Spesp1, Hsp90ab1, Pfkfb3, Pou3f1, Pink1,
Klk1, Trpc3, Mbd1, Scmh1, Arpc5, Guca1a, Smc3, Pik3c2a, Aacs, Ttn, Wnt2b, Clns1a, Cldn7, Tm7sf2, En1, Fgf1, Nxt2, Cnot2, Rxrg, Zmiz1, Apbb1, Podxl2, Zfp91, Oprd1, Apbb2,
Wee1, Efs, Pak1ip1, Entpd3, Tbx19, Crh, Ldlrap1, Ccl22, Gosr2, Wrn, Edn1, Mthfsd, Entpd4, Kctd9, Sh3rf2, Mfge8, Ehd1, Psma1, Tpp1, Mrps34, Slc25a23, Sdf4, Zic3, Rbbp6, Arhgap9,
Dpagt1, Capn10, Ripk2, Chek2, Arhgap30, Psmb6, Dapk1, Ddb1, Tjp2, Smoc1, Cnot4, Stk3, Clcn7, Ptk2, Zap70, Cacna2d4, Hic2, Fbl, Polr3gl, Ranbp1, Hyou1, Grb10, Cc2d1a, Trappc4, Ap1m1,
Prrc1, Ssr1, Ssbp3, Sec14l1, Itgav, Galnt10, Itga7, Slc6a6, Arid5b, Fdps, Ppp4r1, Gpr143, Wsb2, Col4a1, Tardbp, Tmub1, Alad, Lrrc8d, Slc30a2, Spata20, Mgrn1, Capns1, Spats2, Cpap, Eif2ak3,
Cdca4, Carm1, Tnfaip3, Slamf8, Ppp1r8, Cnga2, Cnr2, Mybl2, Actl6a, Cdkn1b, Agrp, Ucp2, Recql4, Ryr2, Ctsf, Slc36a1, Pcyt2, Adamts5, Itgbl1, Hoxd8, Nppb, Bloc1s1, St6gal1, Slmap, Tac4,
Mnat1, Arhgef3, Kcnh6, Clu, Myl4, Proc, Zfpm1, Plekhg3, Raly, Uchl3, Acsm3, Tjp3, Ctbp1, Slc25a12, Ppp1r3f, Dysf, Casp12, Akap7, Wdr35, Pias2, Nags, Cyp46a1, Plekha7, Pla2g2d, Cln8,
Rbmx2, Cblc, Usp28, Rtn4ip1, Col17a1, Syngr3, Tcirg1, St18, Gnb4, Psmc4, Cst11, Crebl2, Krt9, Hoxb4, Pcgf5, Rrm1, Pgm2l1, Retsat, Itm2b, Stk40, Ushbp1, Ptprt, Adck1, Fndc5, Lbr,
Etv3, Dusp2, Commd8, Grid1, Csnk1e, Pde6d, Tmem143, Tgfbr3, Slc12a4, Ndel1, Cct5, Plaur, Arl4a, Krt75, Ggt1, Igf1r, Casp8ap2, Sgcd, Anapc1, Meis1, Sqle, Pdha1, Ccl1, Tmem154, Vamp3,
Spty2d1, Myt1, Cttnbp2nl, Txnl1, Pcmtd1, Wdr45, Picalm, Myc, Tmigd1, Vamp2, Plod1, Lgals3, Kctd7, Slc4a8, Ngef, Gsta3, Nherf2, Btf3l4, Unc5c, Ccr1, Eif4enif1, Emb, Dnaaf19, Mlxipl, Capn12,
Unc5d, Krt19, Ccnt1, Rcvrn, Rem1, Ppp1r9b, Ddah1, Ambp, Msra, Edem3, Jarid2, Katna1, Reps2, Pnkd, Tmem17, Herpud2, Snrpd2, Kif27, Srrm1, Oxct1, Terf2, Cntd1, Hs3st3b1, Nell2, Upk3a,
Herpud1, Ciz1, Bag4, Tmed10, Ezh1, Cdh13, Mab21l1, Dnajb12

Study: PMID:20176728
